Disease: Stuve-Wiedemann Syndrome 1
Species: Homo sapiens
Database: Rat Genome Database disease ontology annotations
Identifier: DOID:9008909
Synonyms: LIFR-RELATED CONDITION; SCHWARTZ-JAMPEL SYNDROME, NEONATAL; Schwartz Jampel syndrome neonatal; SCHWARTZ-JAMPEL SYNDROME, TYPE 2; SJS2; STUVE-WIEDEMANN/SCHWARTZ-JAMPEL TYPE 2 SYNDROME
Parent terms: is a Stuve-Wiedemann Syndrome
Evidence codes: EXP inferred from experiment; IAGP association of genotype and phenotype

Genes annotated directly (1):
- LIFR (LIF receptor subunit alpha): EXP from CTD PMID:19603067; IAGP from ClinVar; IAGP from OMIM; 5 more
